# spondyloepimetaphyseal dysplasia, Missouri type

Organism: Homo sapiens
Source: Alliance of Genome Resources disease annotations
Evidence codes: IAGP association of genotype and phenotype

A spondyloepimetaphyseal dysplasia that has material basis in mutations in the MMP13 gene which results in a pear-shaped vertebrae, abnormal metaphyseal changes, and genu varum deformities.

Associated genes (1):
- MMP13 (matrix metallopeptidase 13): implicated, IAGP

Identifier: DOID:0080030
Synonyms: SEMD, Missouri type
Parent terms: is a autosomal dominant disease; is a spondyloepimetaphyseal dysplasia
